Structure: AVHL
Species: Caenorhabditis elegans
Database: Alliance of Genome Resources curated wild-type expression
Description: Neuron, mainly postsynaptic in ventral cord and presynaptic in the ring
Identifier: WBbt:0003849
Parent terms: is a lateral ganglion left neuron; is a head neuron; is a AVH; is a embryonic cell

Genes expressed here (40):
- acr-5 (Acetylcholine receptor subunit alpha-type acr-5): (Nematoda Life Stage, in situ reporter) PMID:33378642
- cam-1 (Tyrosine-protein kinase receptor cam-1): (Nematoda Life Stage, in situ reporter) PMID:10556063
- ceh-100 (Homeobox domain-containing protein): (L4 larva Ce, expression assay) PMID:32814896
- ceh-18 (Homeobox protein ceh-18;POU domain protein): (L4 larva Ce, in situ reporter) PMID:32814896
- ceh-21 (Homeobox protein ceh-21): (L4 larva Ce, in situ reporter) PMID:32814896
- ceh-30 (Homeobox protein ceh-30): (L4 larva Ce, in situ reporter) PMID:32814896
- ceh-38 (Homeobox protein ceh-38;One cut domain family member): (L4 larva Ce, in situ reporter) PMID:32814896
- ceh-39 (Homeobox protein ceh-39): (L4 larva Ce, in situ reporter) PMID:32814896
- ceh-41 (Homeobox domain-containing protein): (L4 larva Ce, in situ reporter) PMID:32814896
- ceh-44 (Homeobox protein cut-like ceh-44): (L4 larva Ce, expression assay) PMID:32814896
- ceh-48 (One cut domain family member): (L4 larva Ce, in situ reporter) PMID:32814896
- ceh-58 (Homeobox domain-containing protein): (L4 larva Ce, expression assay) PMID:32814896
- ceh-6 (Homeobox protein ceh-6): (L4 larva Ce, in situ reporter) PMID:32814896; (Nematoda Life Stage, immunohistochemistry) PMID:11171402
- ceh-74 (Homeobox domain-containing protein): (L4 larva Ce, in situ reporter) PMID:32814896
- ceh-82 (Homeobox domain-containing protein): (L4 larva Ce, in situ reporter) PMID:32814896
- ceh-88 (Homeobox domain-containing protein): (L4 larva Ce, in situ reporter) PMID:32814896
- dop-2 (Dopamine receptor 2): (Nematoda Life Stage, in situ reporter) PMID:33378642
- exc-7 (RRM domain-containing protein): (newly molted young adult hermaphrodite Ce, expression assay) PMID:32550450
- flp-12 (FMRF-Like Peptide): (Nematoda Life Stage, in situ reporter) PMID:15236235; (Nematoda Life Stage, in situ reporter) PMID:33378642
- flp-26 (GGAGEPLAFSPDMLSLRF-amide): (Nematoda Life Stage, in situ reporter) PMID:33378642
- frpr-14 (G-protein coupled receptors family 1 profile domain-containing protein): (Nematoda Life Stage, in situ reporter) PMID:34741504
- glr-4 (GLutamate Receptor family (AMPA)): (Nematoda Life Stage, in situ reporter) PMID:33378642; (Nematoda Life Stage, in situ reporter) PMID:11222641
- hlh-34 (Helix-loop-helix 34): (all stages Ce, in situ reporter) PMID:34604715
- ida-1 (Receptor-type tyrosine-protein phosphatase-like ida-1): (Nematoda Life Stage, in situ reporter) PMID:11086294
- inx-12 (Innexin-12): (Nematoda Life Stage, in situ reporter) PMID:19621339
- lad-2 (Ig-like domain-containing protein;Neuroglian): (Nematoda Life Stage, in situ reporter) PMID:33378642
- lgc-57 (Glycine receptor subunit beta-type 4): (Nematoda Life Stage, in situ reporter); (Nematoda Life Stage, in situ reporter) PMID:33378642
- lin-11 (Protein lin-11): (Nematoda Life Stage, in situ reporter) PMID:11546744; (Nematoda Life Stage, in situ reporter) PMID:33378642
- lin-41 (Protein lin-41): (Nematoda Life Stage, expression assay) PMID:35622497
- magi-1 (Guanylate kinase;Membrane-associated guanylate kinase, WW and PDZ domain-containing protein 2;PDZ domain-containing protein): (Nematoda Life Stage, in situ reporter) PMID:19551147
- nsy-7 (Transcription factor nsy-7): (L4 larva Ce, in situ reporter) PMID:32814896
- oig-1 (Immunoglobulin domain-containing protein oig-1): (Nematoda Life Stage, in situ reporter) PMID:33378642
- pdf-1 (Pigment dispersing factor homolog pdf-1): (Nematoda Life Stage, in situ reporter) PMID:33378642
- ser-2 (G-protein coupled receptors family 1 profile domain-containing protein;Tyramine receptor Ser-2): (Nematoda Life Stage, in situ reporter) PMID:15569254; (Nematoda Life Stage, in situ reporter) PMID:14568548
- srx-3 (7TM GPCR serpentine receptor class x (Srx) domain-containing protein): (Nematoda Life Stage, in situ reporter) PMID:29293491
- tmc-1 (Transmembrane channel-like protein 1): (Nematoda Life Stage, in situ reporter) PMID:25695879
- unc-103 (Cyclic nucleotide-binding domain-containing protein;Potassium voltage-gated channel unc-103): (Nematoda Life Stage, in situ reporter) PMID:12684455
- unc-42 (Homeobox protein unc-42): (L4 larva Ce, expression assay) PMID:32814896; (Nematoda Life Stage, expression assay) PMID:34165428; 1 more
- unc-9 (Innexin;Innexin unc-9): (Nematoda Life Stage, in situ reporter) PMID:19621339
- zag-1 (Zinc finger E-box-binding homeobox protein zag-1): (L4 larva Ce, in situ reporter) PMID:32814896
